Conus mus: curated Gene Ontology annotations
Source: UniProt-GOA
Evidence codes: IDA direct assay

extracellular region (cellular component, GO:0005576)
- P84701 (Conophan mus-V): located in, IDA PMID:15853325
